# regulation of neuron projection development (GO:0010975)

Organism: Danio rerio
Source: FishEnrichr library GO Biological Process GeneRIF
Set type: genes linked to the term through PubMed papers that mention both

Genes (12):
bmp2a, sema3aa, isl1a, dcc, foxp2, ldb1b, glrx2, isl2a, kif1b, smn1, gemin2, sema3d
